Organism: Homo sapiens
Source: GTRD 20.06 (part 8 of 8)
Method: at least one ChIP-seq meta-cluster of the factor in the promoter, -1000 to +100 bp from the transcription start site

Bound genes, continued:
IZUMO4, OR4K3, EMG1-1, CMTM7, LRP2BP, C1R, MIR3975, RPL17-C18orf32, FAM240C, PHYHIP, TLCD3A, FAM220A, ENSG00000280255, SMARCA5, ATRAID, NIPAL4, MRS2P1, ZNF638, MIR3926-2, AC087276.2, MALT1, FITM2, ENSG00000267463, LOC100419642, SERPINB13,
ATP2B1, BRF1, PLCD4, FHAD1, ENSG00000233825, MIR4520-2, ENSG00000214788, VPS51, SKP2, ENSG00000213409, KCNQ1OT1, NCOA7, PTPRM, LRCOL1, NR2F1, AF067845.4, ENSG00000220804, ENSG00000253889, ZNF729, COQ10B, ST13P17, ALDH1L2, LOC124900375, NR2C2, ENSG00000238141,
KLHL20, CTNNA1, SMG9, ENSG00000224322, RPAIN, DOP1B, ZNF48, TSPAN33, TMEM131, CD63, RPL4P6, MYLK3, MXI1, ATP11A, ENSG00000261723, ZNF628, NACA, PINX1, ENSG00000276859, PRC1, AL139193.1, OGT, RCC1L, BRF2, AC113391.2,
DLG1-AS1, AC008592.2, CENPK, SEC31B, SLC16A3, ENSG00000186854, LINC00629, CDC42EP3, TOR1AIP1, ETV5, AC015961.2, TBCA, GCAT, UBE2J1, ACAD9, RGL3, RAX, ZBED8L, CYBRD1, AC022087.1, ENSG00000283179, RGS5, ETNK1-DT, FASTKD4, AC093627.7,
NOCT, ELOF1, SUGT1P4-STRA6LP-CCDC180, LOC646804, RASL10A, OSBPL7, DHX58, HSD17B4, ZSCAN31, UPF1, NT5C2, YARS1, AC012442.2, RDH11, ENSG00000280149, FAM86KP, EI24, C10orf53, RN7SL826P, DPCD, ENSG00000279960, THUMPD3-AS1, A2M, HERPUD1, FBXO45,
TMEM229A, IL6-AS1, ENSG00000270982, PDGFA-DT, AL357833.1, IQUB, PKP3, EEF1A1, EEF1A1P25, UBR3, ENSG00000235645, GPR68, TMEM109-DT, RB1-DT, VSIR, ANKLE1, NINJ2, PLEKHO1, DRG2, LBX2, MRPS14, ZNF892, ENSG00000276569, TMEM161A, TTC3-AS1,
ENSG00000236258, ENSG00000273269, TCF25, ATP6AP1-DT, ACP5, RLN2, LINC00908, OR52S1P, MAPK4, ENSG00000268061, RPEP6, RBM14-RBM4, MIR1208, KAT7, ENSG00000223282, LATS2, TUBB4B, RPS26P46, COMMD3-BMI1, GALP, POP5, OR10AF1P, ENSG00000269107, ACTN4, AC018410.2,
SUFU, ANKS3, AC020743.1, ATAD1, SPCS3, FBN1, LITATS1, DSN1, ENSG00000253553, ATP5F1AP1, MUC19, GPR15LG, ATP6V1G2-DDX39B, SLCO5A1, ENSG00000248884, CCDC175, COXFA4L3, FGF20, ENSG00000256098, CR2, BCS1L, DPY19L4, NAMPTP1, SELENOF, CCDC181,
AP005121.2, LAMC2, RNU7-134P, DTD2, BAZ1B, LOC124903670, ENSG00000251940, FOXP2, AC007952.3, UBR5, MGAT5, CCNJ, AC004160.1, EIF4E2P1, ENSG00000272281, KGD4, ENSG00000279174, WWC3, LINC01192, SMIM10L1, MIPEP, DCLRE1A, AKAP8L, LAYN, AP006565.1,
ENSG00000227803, TSTD3, ELOVL6, NPEPPS, ANGEL1, DERL1, AC013565.3, FDPSP4, MTCYBP23, PPARGC1B, LOC729732, LOC105372430, SNHG4, SLC15A4, VEGFA, SPMAP2L, SEC24B, COQ7-DT, SPATA18, COLGALT1, KANK3, TMEM184A, STT3B, MAPK9-DT, UCHL3,
UBQLN2, PCBP2, GLT1D1, LARP7P4, ENSG00000236900, CLDN4, ZNF295-AS1, MCCC2, FSCN1, SLC29A1, TLL2, ZNF18, ENSG00000237879, POU2F1, LHX6, LOC101927822, AC068722.2, EEF1A1P36, RPL18P10, DENND6A-DT, CEP290, RNU7-169P, ENSG00000254979, NAP1L1, CSGALNACT1,
NAMPT, KCNS2, GNL2P1, RBPJL, TP53I3, SNORA2C, TBC1D24, MIR4262, YEATS2, UGT1A12P, ITPRID2, ENSG00000230216, PKIG, YARS2, TBC1D17, PUS7, ENSG00000229388, H2BC15, GNA12, AC132192.1, ENSG00000271526, AL121890.4, USP11, PAPPA2, ATXN3,
LMX1B, PRKG1, ENSG00000237057, SPEN, POLR2C, ANP32A, DEFB136, UACA, LOC100130137, ARL1, TAF3, CENPB, SNORA57, ENSG00000236327, ENSG00000228261, HLCS-AS1, Z99943.1, IBA57-DT, SH2B3, ADRA1A, AL589935.1, ZRSR2, ENSG00000237126, KBTBD7, NAGPA-AS1,
PLXNB3, RAD9A, NDUFAB1, RNU6-999P, ENSG00000231160, ENSG00000228242, GLYCTK, ENSG00000238022, ENSG00000202512, MIR3124, LGALS3, C1orf21, SPATA13, NIFKP3, SPMIP5, ITGB1, TOP1, AC007656.2, ENSG00000253683, TMEM200C, AKT3, ZNF484, BCRP2, LRP5, AL133453.1,
PLXNB2, RBM7, ENSG00000224463, CCDC83, JMJD7-PLA2G4B, ATOSB, SNORD62A, ENO1-AS1, COQ5, ITPKC, KIF20A, PTPN23, C20orf203, ENSG00000257800, PTK6, TAS1R3, ENSG00000248155, PMF1, MRPL12, MACROH2A2, PRPSAP1, ENSG00000277099, LOC124904137, RNU6-1266P, AC096736.3,
KBTBD2, STAG3, VTRNA1-3, WIPI1, FAP, PROZ, DENND6A, MED11, NPM1P17, CLCA4, ENSG00000279065, SAMHD1, MAGI1, SHISA9, ZNF529, ENSG00000280987, BRD3, SEPHS1, EAPP, ZNF571, AL132671.1, ENSG00000139323, AC099681.2, PHGR1, AL450344.3,
TLN2, NCAPH2, WDR26, FOXN1, ENSG00000229534, PDZK1IP1, AGO4, AL020997.2, AC090409.1, AC006504.7, RPSA, DMTF1-AS1, CELF1, SLC5A9, REXO1, TRIM68, PRSS51, SNRNP70, ENSG00000272438, SUN1, PRPF40B, MIR3132, ANKRD26, TCIM, CAGE1,
CCDC28B, L3MBTL2, TRPA1, ENSG00000263179, SPIDR, MKS1, TBC1D9, STAB1, PEX26, ENSG00000237379, FBXW10B, GTF3C2-AS2, LCIIAR, ZFP91, MGAT4C, INSIG2, LZTS3, ELMO2, LTC4S, AC108067.1, ENSG00000279667, ACSL3, TMX1, ENSG00000279886, ENSG00000267422,
ENSG00000226604, RNU4ATAC4P, HOXB2, H2AZ1, EGF, SSNA1, WDR87, HIGD2B, CDC42EP4, CHRAC1, ENSG00000251508, RNA5SP159, SERTAD3-AS1, LOC124904411, CNR1, SLC35B4, AC025580.3, P2RX5, ENSG00000231331, ENSG00000240328, HMGN1, SLC25A39, AC010907.2, KRT8P10, AC067750.1,
ENSG00000250848, LOC124903931, DHX9, NIPAL1, PGBD2, SNORA9, ENSG00000273885, AGPAT4, MIR210HG, AGL, ENSG00000260924, AC092620.2, ASCC3, AL034548.1, ENSG00000260255, C5orf24, ZFP42, MCRS1, AL451064.1, EIF3G, CAPN1, TMEM33, COX6B1, AC011815.1, TRIOBP,
FAR2P3, EVC2, HEY1, SAP18, SOX14, SFT2D1, RSPRY1, BRAF, RAPGEF5, TAB2, A1BG-AS1, TTLL3, SCAP, AC105177.1, ERMP1, TCTN3, CHFR, NIPAL2, ENSG00000216347, UNC50, IQCN, RN7SL265P, WDTC1, AC231533.1, PPP2R5D,
SLC12A5, ARFIP1, NDUFS2, UBE2M, ENSG00000259699, AC015819.2, STRN3, LSG1, MOB1A, MAN1A1, THSD1, ABCC5, RACGAP1, AL139035.1, ROR1, ENSG00000259251, PRELID3BP5, ENSG00000272524, SNX3, UNC5B, HCG15, AL445237.1, ST6GALNAC3, SNORD1A, CRTC3-AS1,
AL135960.1, NCSTN, AC004706.1, LARS2, WHSC1L2P, FPR1, AL122023.1, FGD5, ENSG00000213362, ENSG00000279708, PRKAG2, ENSG00000261459, TRIP4, ZNF25-DT, IGLV3-6, NLRX1, AOC3, HERC1, RNU6-610P, DDC-AS1, PLEC, RRP7BP, MROH6, IL1RAP, RNA5SP405,
AC040963.1, CASC2, NIFKP2, ANPEP, ENSG00000267187, CDKN2AIP, AC141002.1, ATP6V0A2, CGRRF1, NCK2, MIR3680-2, SORBS2-AS1, IL15, TMEM108, ST7L, AC026191.1, AC012462.2, KLHL30, ARHGAP1, ZNF2, SNORD118, BICD1P1, KCNIP1-AS1, CIART, LOC101928053,
LOXL2-AS1, SNAP29, CTF1, AC124276.1, BUB1, LRIG1, ENSG00000267611, TUFT1, XPR1, RN7SL521P, RELN, MIR548AL, ENSG00000272259, SAA4, ENSG00000275294, ENSG00000255568, SIRT2, LOC124902062, LOC100652758, ENSG00000275312, SPRY4, ACRBP, PEX19, COL3A1, MGAT4B,
AC018616.1, ENSG00000274541, OSGIN1, BMPR1A, ENSG00000250900, AF213884.3, PSMF1, HOXC9, SH3RF1, H2AC12, PPM1AP1, AC009119.2, HYLS1, IRX4, SEC24B-AS1, MADD-AS1, MIR6507, TMEM102, AP000547.3, MINDY1, EGFLAM, FARP1, ENSG00000280186, LOC124904965, KRT34,
RASSF1-AS1, AC090109.1, AL136304.1, ENSG00000261886, AC007527.1, FCRLA, ANKHD1-EIF4EBP3, ENSG00000280331, SPON2, DENND1A, ENSG00000245970, ARMC8, AC093642.1, LOC107986281, ABCC11, RNU6-1110P, ENSG00000172014, GCA, MYL6, SEPTIN7P2, SIMC1, DAPK1, AC093297.2, MIR762, LTB4R,
KIF3A, TM4SF1, EIF4G2, S100A2, ENSG00000244560, RND3, EPB41L5, MIR4486, LRRC52-AS1, LINC01780, ENSG00000232851, NFAM1, FAM86HP, ENSG00000236643, SF3B3, KANK1-AS1, MRPL20-AS1, RN7SL344P, MIR4757, RPL13AP19, ZNF436, ZNF324, PRKRA, SNHG10, MORF4L2,
SFR1, MCOLN2, NTRK1, SEPTIN7P13, JAK1, ZBTB21, TSSK5P, AC006482.1, SNCA, TFR2, AL136982.3, CYC1, MIR5587, ANKFY1, LINC01750, ARRDC2, THEM4, GTF3C5, DEK, PTPN21, UCK1, TM7SF3, ALKBH8, HECW2-AS1, CBX4,
ENSG00000224616, NCK1, ZNF385C, BIRC6, PIK3C2B, C1QTNF6, SCN9A, CDO1, DCAF15, RN7SL806P, ACTE1P, DPH6-DT, FBXL8, LINC00662, FRMPD2, KRTAP9-4, AK3P4, ENSG00000258793, OSCP1, LMOD1, KIF3B, CCDC50, SRRM1, SLC27A3, DNAJC8,
ENSG00000259572, UPP2, TLCD3B, ENSG00000272104, CARM1, RAB3D, IMP3, SLC9A6, PIK3R2, ENSG00000255560, CEP135, SLC25A51, ENSG00000279264, MYO1B-AS1, MRPL23, MIF4GD-DT, ZBED3, AC147067.2, ASB18, TSNAXIP1, DHRS13, AC098614.1, RPL31P27, LY6H, WDHD1,
ATP5F1A, PRKCE, LCA5, RBBP9, ZNF519, ENSG00000228274, ENSG00000267059, ENSG00000277112, ENSG00000234688, CDC40, ARAP2-AS1, FKBP11, CD151, C11orf68, PICK1, AC011466.1, CDT1, NIBAN1, LINC02055, ATG4B, STN1, RN7SKP160, DARS1, ENSG00000267591, PDLIM3,
AC007552.2, RRN3P1, ENSG00000230323, GLIS1, LINC01339, RN7SL736P, ENSG00000237107, ANKRD20A8P, SLC1A6, GRHL3, TXNL1, GIPR, ZKSCAN7P1, RPS19BP1, CA4, AL732292.2, NELL1, USP3-AS1, DUSP3, CCDC88C-DT, RMP24P1, TJAP1, AP005329.3, ENSG00000279205, LASP1NB,
SP2, WNT16, ALDH18A1, ADSS1, SEC23A, NR1H4, ENSG00000267653, INO80B-WBP1, WDPCP, BID, GPRC5A, LETM2, NUP62, BPNT1, POGLUT2, GNB5, RORA-AS1, FERMT1, ENSG00000260281, ENSG00000233170, ENSG00000258704, RBM20, ENSG00000254275, FUZ, KCNJ3,
MYO18B, STIL, EIF3K, RPL21P8, ZKSCAN7, KCNB1, CDK6, TTYH1, TMEM231, AC018450.1, RN7SL473P, PROX1, MIR1268B, AL137856.1, IMPACT, LDHA, COL8A2, LINC01562, PAWR, CD74, SELENOP, ENSG00000229497, SRCIN1, ENSG00000275693, TMEM238,
IDS, PGLYRP4, ATOH8, METTL8, OSBPL10, RABEP2, ENSG00000254779, AC025048.1, RNU6-1218P, TRIM7, AC002470.1, ENSG00000217746, ENSG00000267333, ENSG00000255270, VTN, MDC1, LYPD6B, NUP210, STOML2, ATP6V0D1, LOC105372703, BX322234.2, NARF, ENSG00000242444, SYT9,
RN7SKP152, ENSG00000260007, ENSG00000250061, IL10RB, LINC03189, PARP16, SLBP, AMDHD1, EOMES, LCK, LINC00851, ARL4D, ACTR1B, ENSG00000259827, ERICH3, COG8, STIM2, GALNT11, TLR9, H1-2, NMNAT3, RIC3-DT, TBCD, LINC01471, TCEAL4P1,
ZHX3, FYN, SH3TC1, FN1, WDR62, PDCD11, CAMK2A, STAG1, TM7SF2, AL365356.4, ENSG00000254699, CLDN12, ARID3A, CEP72, TRIM43CP, RPS7P1, SNRPB2, MRGPRF-AS1, PHF7, GSTM2, ADAM28, SNORD49A, SNTG1, LIX1L, KIF17,
RNU6-451P, AL645941.1, ENSG00000236208, ANKRD35, ZNF639, AC096745.2, CUEDC2, XPO1, SLC35G1, MIGA1, NID2, GRAMD4, SPATA12, BCL7B, WDR48, ENSG00000229007, AC007687.1, SYS1-DBNDD2, UBE2H, COL4A4, TSHZ3, ITFG1, IFI44L, LIN37, NUMBL,
PRRX1, ATP13A2, MUC15, ENSG00000235819, IFTAP, STXBP5-AS1, ABHD17B, ENSG00000256591, EIF3A, CYCS, ENSG00000258934, CORO1C, SUPT20H, RNASE9, ESAM-AS1, TAF13, BTBD7P2, ENSG00000253180, RBBP6, RAB3B, AC008906.2, SEMA3D, OTUD7A, CCDC14, ZNF133,
BMPR1B, ENSG00000279602, VN1R83P, LOC105371773, TNFSF9, LOC124909376, RFC3, ARHGAP19-SLIT1, ACTMAP, MIR3193, AC096772.1, PHGDH, RAB5A, ZNF542P, TFDP2, ENSG00000214826, GNG3, AL080251.1, VMAC, AL731563.2, Z97989.1, RN7SL254P, MAP2K5-DT, XAB2, CILP2,
FRMD4B, PARP3, MIR141, ENSG00000278215, ENSG00000260690, AC020917.3, NUP50, ENSG00000276057, AC061961.1, LOC112267969, AKR1C8, AZIN1, KRI1, ENSG00000254537, BTRC, AC068189.1, KTN1-AS1, SPTBN2, ERBB3, RLIMP3, SPG21, RPL3, RN7SKP100, DDX59-AS1, LHFPL4,
NRDC, ENSG00000234961, TMTC4, AL031848.2, CKS1B, AC044784.1, AL160408.4, CEP350, TMEM161B, ENSG00000261303, ENSG00000257558, NUFIP2, AC005086.2, NFE2L2, PRMT2, RPL7L1, ENSG00000227589, GOLGA2, EEF1A1P24, SEC11A, ENSG00000279901, SUPT3H, AC069185.1, EP400, ATAD2,
ZNF488, ETV3, PRMT7, MCAT, AC103726.2, ENSG00000229559, RDH14, Y_RNA, FGD5P1, KRTAP5-2, TNFSF12-TNFSF13, AC091271.1, PABPN1, NDUFA12, GTF2H4, PCDH15, SLC6A6, AL138820.1, KLHDC9, NMRAL1, FBLN2, ENSG00000250942, PCDHB3, ARID1B, CPT1A,
PEX10, AC090617.3, SERTAD4, GPR155, MFF, RPL23AP28, CPAMD8, TOGARAM2, HERC4, LMF2, ENSG00000236677, NCR3LG1, ENSG00000258633, LSM14A, CDYL-AS1, C22orf39, LOC124900175, COX4I1, ENSG00000215154, LDHC, PDE4DIPP6, CDK5R1, MCRIP2P2, AK1, FAU,
GABPB1, AC004053.1, TLE1, SERF2, SELENBP1, GATM, TAF7, TAS2R31, HAMP, GTF2E2, RNF152, MIR6819, TOMM34, PCDHB16, CTC1, ZNF580, ENSG00000273571, NUP54, LETR1, DUSP6, ETV7, ENSG00000223478, FMC1, SNRPB, TBC1D8-AS1,
NCAM1-AS2, SLC12A6, PSMD13, AC243829.1, DELE1, LOC124903619, TVP23CP1, MXD4, CZIB-DT, SNORD58B, RNU7-182P, WNT5A, ENO2, KDM5D, PMEPA1, ILDR1, PROSER3, SLC16A1, GASK1B-AS1, PABPN1L, AC134682.1, KITLG, LRRC56, AC074138.1, PRMT5,
ATP8A2P2, ANKRA2, SMAD2, AGBL5-AS1, CIROZ, IDH1-AS1, ENSG00000281721, HIBCH, PPOX, TUBGCP4, ITGB2, LINC00710, ENSG00000267280, EFNA4-EFNA3, PITPNA, F11R, ENSG00000125899, LMNB1-DT, IGF1, AL512380.2, ZFP30, EEPD1, UBR2, TRIAP1, FAM91A1,
UNC5A, MIR132, ENSG00000204860, WAPL, VMA12, ENSG00000235944, EPM2AIP1, ENSG00000250400, AC092139.1, AC026803.1, ST7-OT4, REN, ENSG00000232418, ENSG00000235084, ERFE, AC020661.4, TRIM28, ENSG00000273084, FBXO38, DENRP4, DRAP1, BARHL2, RICTOR, ENSG00000267594, CAPZA1,
ENSG00000263017, HMGB3P22, EIF4G1, ZNF431, AL450990.1, EML4, LHFPL6, FNDC3A, MTUS2, PPP3R1, RBFOX1, CRACD, POLDIP3, FBXW12, ARHGAP33, C5orf63, RPA2, ENSG00000234627, RIMS3, ZNF675, KCNAB1, USP53, YWHAH-AS1, ENSG00000229921, HRH1,
ENSG00000263873, LOC105370670, OSTCP2, BMP2, HS3ST2, ENSG00000272645, KIF3AP1, DEF8, CTXN3, AKAP2, RNA5SP535, RAVER1, ZNF687-AS1, ENSG00000235454, DNAJC13, UBXN2B, TPX2, AC074327.1, ZFP37, RIN3, ENSG00000258881, MAPRE2, LINC02098, SSMEM1, AP1G1,
PSMA3-AS1, ENSG00000272662, ENSG00000276294, ALDH7A1, ENSG00000241035, SCCPDH, RAB39A, ZNF579, RAP2B, EFNB2, DPH5, PLD1, ZNF689, GGPS1, RNU6-363P, IGHV1-46, ZER1, TCP1, CTR9, HMCN1, STOML1, ENSG00000242176, LAT2, AC092634.4, WWTR1,
KDM4A, ENSG00000254348, CCNL1, IL23A, AC016907.2, UNC13D, RERE, NPHP1, ZIM2, EDC4, SNORD115-27, ZNF691-DT, ENSG00000196114, CDC42BPG, SCRIB, MEG3, FAM20A, ENSG00000280303, TRIP13, CCDC92, SOX12, DPY19L3-DT, HAGH, EIF2AK2, ENSG00000265818,
GCLM, BCRP8, IDH3B, LAMA4, GTF3A, ENSG00000259869, SUGT1P4-STRA6LP, CBX7, AC127526.1, ZBED11, FGFR2, LOC124902101, MIR587, AKT1S1, AC008569.2, SSBL5P, ENSG00000237525, ENSG00000253233, HEXIM2, ZNF230, BAG3, SCFD1, HACD3, SERINC2, SPG11,
CHP1, BPGM, MIR31HG, MTA3, SLC35A2, RNU7-12P, TIAM2, MYO1E, AC002310.4, PIK3CB, HADH, PCDHGC5, AIMP1P1, RPS29, ATXN7, NHLRC1, ENSG00000255159, GOLM2, ENSG00000158169, TOMM7, ENSG00000279063, NDUFA13, ENSG00000180803, MDGA1, ENSG00000240673,
SNORD25, ENSG00000267986, AC026583.1, FLII, RNPC3P1, SLC4A8-AS1, RN7SL163P, AC016735.1, RASSF10, GLI2, LIAS, TBC1D15, ENSG00000250114, SLC44A3-AS1, MLKL, PDZD7, CEBPZ, AF131215.5, FOXI3, AP001496.1, CYP1B1, ENSG00000248336, CD163L1, ENSG00000255443, G3BP2,
YIF1A, ZRANB2-DT, CLN8-AS1, SPATA6, AL390037.1, SIK3, YBX1, MIR5688, SUPT4H1, CALB1, MT-ND6, DIDO1, AC023078.1, MIR4314, STK32B, ENSG00000254732, RNF40, ENSG00000261831, ABHD5, ENSG00000279122, STAT5A, ENSG00000214578, LOC124902572, DGKD, CFAP97,
SPATA32, AL080248.1, NUAK2, ZNF792, NFKBIB, SLC9A8, SNAI3, RN7SL75P, LINC02846, ZNF266, TEX12, SNX24, NOSIP, ENSG00000273472, CCS, RN7SKP161, ENSG00000269547, NDUFS3, AC104316.2, AC107905.1, ENSG00000276632, LINC02226, RNVU1-15, DDX18, RFPL4AP4,
TNFAIP8, AP003419.3, S100Z, MIR181A2HG, RPS6P10, DNASE2B, H2BC12, AC074032.1, HAX1, ENSG00000257303, ENSG00000237945, BACE1-AS, CHAF1A, SNORD84, RAB17-DT, EIF3E, PROM2, PGPEP1, LOC101927344, LINC01756, HDAC2, SHARPIN, LOC100421087, HAS1, SLC7A11-AS1,
FAM13A, SLC35A3, AC005392.3, CCDC88B, MPND, KIF5A, SLC43A3, ETAA1, EBLN3P, SDC1, APOA5, ENSG00000263884, RALB, SALL2, ENSG00000244653, ADRM1, ENSG00000279701, XRCC1, EEF1A1P19, SLC38A12, UBE2J2, ADORA2B, TNS3, AP4S1, ZNF383,
ENSG00000270876, LRCH3, ENSG00000233235, ENSG00000247324, ENSG00000212127, BNIP3P24, CSF2RBP1, ENSG00000261884, TRPC7, AL031056.2, ENSG00000231743, ZNF45, GIGYF2, CLDN7, PAXBP1-AS1, RPS15AP23, ITGA10, ABAT, ENSG00000248127, ENSG00000249141, LINC01143, SNPH, HMCES, PLOD2, STAT6,
RNASEL, MET, NAPA, RNU6-369P, OR5L2, FANCB, HDAC11, ENSG00000273858, SEH1L, PRR29, TENT4B, SLFN12L, JMJD4, ENSG00000222974, AC012358.3, WEE1, SRGAP1, PPM1M, PITPNB, UBE2V1P4, RN7SKP226, ENSG00000261071, CDS1, PPFIA1, ZWINT,
RNU6-1265P, LOC124900372, ENSG00000278330, SLC28A1, RPL21P21, PTPRF, FANCM, LOC100420424, MAP3K8, STIP1, ARHGAP18, SNX2P2, RILPL1, SLC6A2, SPECC1L-ADORA2A, ABI3BP, FAM50B, CPVL, ENSG00000283263, ENSG00000245330, LOC101927018, IDH2, SIVA1, NSUN2, RNF14P3,
AC020663.2, ENSG00000271511, LINC02722, DLX6, ENSG00000276302, ENSG00000275589, IDI1, ST3GAL5, FTH1P29, DUSP12, RASSF6, PLK2, CCDC60, SIPA1L2, GLRX5, ACR, PAX6, KLHDC8B, NOL9, ATP1A1, SPRED2, NDUFB4, DNAI7, F13A1, PAFAH1B2,
ID1, HOOK3, GHRHR, MYO5C, RNU6-944P, THBS4, MIR548D1, ZNF565, IQGAP2, ISLR2-AS1, GTF2H1, ARAP1, STMN1, MAP3K1, AL162171.1, RNA5SP197, PRKDC, PYGO2, RCBTB2, HMBOX1, AAK1, ENSG00000280338, AGR2, AC084082.1, NUDT15,
TFRC, NRN1, LLPH, ENSG00000278919, COMMD2, ENSG00000272724, PCYOX1, ENSG00000255727, LY75, AC097532.2, SAP30L-AS1, ENSG00000234382, DBIL5P2, H3-3B, AC026333.3, ENSG00000278482, ENSG00000270149, PHF20L1, AL161938.1, RPL7P6, RNU6-573P, RPS6KB2, IFT20, ENSG00000273341, PAX9,
ENSG00000249157, AL031665.2, POLR2H, PCLO, MMP15, GNG11, SLC5A11, SNHG8, MKI67, ENSG00000258650, IL23R, ENSG00000236816, FAM120B, CDKN1B, SUGCT, SAAL1, LOC105375623, TMEM117, ENSG00000271238, SLC44A4, TYW3, FBXO2, AL137784.2, AJAP1, COMMD5,
GPR19, NIP7, ADCYAP1, ASPM, GOLPH3L, ZCCHC14, METTL2A, AL355312.2, MDH2, AC005013.1, E2F1, ENSG00000249407, MYL12-AS1, RAB27A, RCAN3, PQBP1, DIAPH2, GPAT4, DYNLT4, FAM78A, ENSG00000231170, ENSG00000230731, RNU6-1160P, RNU7-13P, CA13,
MAMSTR, PRLR, UBXN1, PRPF18, ENSG00000267416, SNORA70G, CCAR1, CHD2, PTPN12, AL445228.1, DOCK3, PYCR3, WNT3, STK17A, ZNF627, ENSG00000259867, AC004882.2, DNAJC25, RN7SL546P, FBXL13, AC005253.1, MIR3664, SUSD3, ALDH1L1, ENSG00000230820,
ENSG00000238166, CDH11, PABPC4, STXBP1, ZNF717, ARID5B, COCH, C1QTNF1, RBM28, IL20RA, NFKB1, MRGPRF, NIFK-AS1, RSPH14, ENSG00000226564, TRAPPC5, LINC02205, ENSG00000249367, RCN3, ACOT8, MRPL17, CAP1P2, NGDN, RPL7P50, TOX2,
LSM8, NFATC4, LSR, OR7D2, GTF3C6P3, PLCB4, TTLL9, OVOL2, MAPT, LOC124900441, DDX3Y, LECT2, ENSG00000255872, FIRRM, SLC25A28, CYP4F3, ENSG00000183148, SHROOM2, CSPG5, MED16, ENSG00000248160, ZNF69, TOMM40L, AL583722.4, THAP8,
MRPS22, ABHD17A, SEC61B, AMD1, ENSG00000227141, CIDEB, C8orf58, ENSG00000270024, VWA8-AS1, BACE2, AQR, VAT1, GLUD1, ENSG00000270713, PIP5KL1, LGR4, H3-5, ENSG00000225975, CPSF3, SLC9A5, SLC25A38, ARHGAP36, FBLN7, TUBA4A, TINAG,
LMBRD1, ENSG00000268034, LOC102724849, U2SURP-AS1, CTPS2, HSP90B2P, ENSG00000248568, CCNJL, ABCA4, PDE8A, CNNM2, AC009118.3, TAF12, MT-TY, WNT8B, BOD1L1, RNU6-1279P, SMARCAL1, AVEN, KIF5B, AC137590.2, TRIM34, LINC00575, ZC3H18, ENSG00000233643,
TNKS2, WDR75, AF279873.3, STX1A, MZT2A, ATP7B, DAG1, ZRANB1, CRLS1, ENSG00000235924, KBTBD12, ENSG00000236056, PPP1R26, RNF11, VGLL4, TAF13P2, ENSG00000258623, CNPY4, AC073657.1, MARCHF10-DT, ENSG00000241067, ADK, ALAD, SELENOH, ENSG00000232815,
LCEP1, PPFIBP1, AC010319.5, SPCS2, MFN1, UBE2Q2P1, LINC01117, MRPS18B, PRRG4, TBCB, ENSG00000283396, BIRC6-AS2, ARAF, KRT8P41, DMGDH, MIR4522, NTN4, GRIP2, MIR1238, JPT1, ENSG00000272387, AC025265.2, AC034102.3, STK32A, AC083880.1,
RPL26L1-AS1, CHRM3-AS2, ENSG00000159239, ENSG00000249746, SNORD95, ENSG00000237668, IQCB1, ENSG00000236636, CRHBP, MOV10L1, PRR11, RPL21P135, CEP85, DHX40, ZCCHC4, STPG4, LINC02611, RTN1, PANK1, GNG13, PCOLCE2, ENSG00000254223, RPL36AP29, SBDSP1, GRIN1,
CIMIP5, ENSG00000253258, TBC1D9B, HYI, LINC02614, PDCD6IP-DT, AC005920.3, H2AC8, ENSG00000169093, CIT, ENSG00000225355, SLC1A3-AS1, SRP19, LOC105369885, RAD17, FLJ13224, ENSG00000263958, CKAP2, GCK, FAM50A, ATRNL1, AC104532.2, SLA, CDKL3, TEFM,
ENSG00000279320, BORCS5, EXO1, ENSG00000274769, ENSG00000236347, NACC2, PIAS2, MTRF1, ISL1, ENSG00000213592, MIR4746, DGAT1, ARMC5, SAMD15, PRR36, SKIC2, PCBD1, AL354892.2, ENSG00000259489, H2AC21, LOC124904522, POGZ, RABL2A, EIF5A2, CDH13-AS2,
DRC12, TSR1, FBXO11, SP110, C7orf57, TRAF1, SENP5, TUG1, FAM53B, MS4A5, UCA1, NUDT22, BCKDHA, ENSG00000229747, SAXO2, APC2, LOC101929408, N4BP1, IGDCC4, AC117383.1, PGS1, RN7SL370P, AP003467.1, PLCL1, ENSG00000237090,
TRAF4, WWC2-AS2, ZNF33A, ENSG00000234838, PFDN1, ZNF597, ACYP1, ENSG00000262583, MOCS2, DUS2, EIF5A, NMUR1, MTSS1, TOMM6, POLR3D, AC008736.2, EPHB6, CHEK2, AC005537.1, PPDPF, CSK, EFCAB5, SPART, PSTK, AL356859.1,
ENSG00000267648, EBF4, RMP24, FAM184A, DMWD, AL807757.2, DKKL1, KANSL2, SPTLC1, SF3B1, CRISPLD1, AP003119.1, RNU6-387P, THEM6, ENSG00000251298, ZNF433-AS1, ZNF696, AMIGO2, ENSG00000273112, ENSG00000215452, HMGB1P50, MIR4681, MARCHF9, NNT, SLC26A7,
RAD23A, NTNG1, PLAT, AC097639.1, LUZP1, HOMER3, FBXO30, AC012181.2, EIF4ENIF1, MIR502, PPP1R3B, MRGPRG-AS1, ZNF594, RPL31P30, ENSG00000176700, ENSG00000279650, SOWAHB, TEX261, ZNF518B, SPTSSB, IL15RA, AC011472.3, FXYD6-AS1, AC009065.5, AP006623.1,
AC009831.1, ZNF589, ENSG00000265888, DCLK1, ENSG00000235205, ENSG00000282995, DENND10, ACSL5, ACTR1A, EXO5, SEC24C, EED, AURKB, ENSG00000246898, SGMS1, ENSG00000229120, CCDC170, AC093249.2, TINF2, TTC9, KLLN, AC011287.1, ENSG00000200783, ST20-MTHFS, ADAD2,
AL365205.4, UCP2, KCNK5, PITHD1, SPOP, GS1-204I12.4, ZNF662, FBXO5, PARVG, MIR6068, RNU6-390P, ENSG00000281042, SLC38A9, PRSS36, LINC01038, ZBBX, ENSG00000255075, MIR3659HG, GDAP2, SEZ6, CACHD1, TAC4, APLN, LOC124900208, AP004609.3,
LINC00487, ENSG00000230964, ABCD4, TUT1, FGFRL1, CDC50B, VNN2, TUBA1B, ENSG00000259319, MRPL42, TTLL7, KASH5, OR56A5, PTPN22, RNU6-1174P, LOC124909496, SLC30A7, ZNF625, GTSE1, RASA3, CLIP2, ARPC2, HPCAL4, GMPR2, FIP1L1,
AC010463.3, CECR2, NRP1, RN7SL443P, MEPCE, CHRDL2, ENSG00000228432, KIT, ENSG00000223768, MMACHC, KANK1, NUP88, AC087260.1, AC010205.1, WDFY4, RAPH1, LINC02763, ZFP82, ACOT11, ENSG00000279715, RNU6-964P, RPL27, MTMR11, CRACR2B, AC016257.1,
ENSG00000228935, PPIA, SRSF10, DPYSL4, CD46P1, AP001267.1, RN7SL1, RN7SL660P, ELL2, NPRL3, ENSG00000274330, FBXL2, HOMER2, HRK, ENSG00000224547, PTPRS, FCGR3A, ENSG00000258446, MRPL1, NPSR1-AS1, TRIM25, RNU6-1284P, ENSG00000228122, FLI1, NUP160,
ENSG00000258851, AC005786.2, TTC39A, ENSG00000230626, SCAMP1, CELF6, C9orf85, MNMIP1, GRK6, PPP1R37, CCDC71L, AC006946.3, ENSG00000266575, ATXN7L1, LINC03100, CCNI2, JAKMIP1-DT, RAB11B-AS1, VPS13D, RPS2P5, PTPMT1, ETV2, UBC, ENSG00000283201, ENSG00000255308,
ENSG00000230185, AC091588.1, NKX6-2, EEF1AKMT3, DIABLO, IGFL2, HSF2BP, ENSG00000237001, USP39, SDR39U1, ENSG00000279147, PPDPFL, ENSG00000271500, OR51F5P, DDX60, PXDNL, C5orf47, ENSG00000276784, DNAI1, TPR, DSCC1, CAMK2G, ENSG00000223505, PSME2, GALNT10,
SCAI, CHRM3-AS1, ZNF490, SLC30A6-DT, TMEM210, ARID1A, PDE7B-AS1, ENSG00000279908, CAMK2N1, LOC102724434, TET1, PHAF1, LINC00609, SLCO4A1-AS1, INO80E, ENSG00000223653, TIMCC, OPHN1, TSEN15, AC100774.1, G6PD, LINC02193, ENSG00000274342, ENSG00000259746, CNIH4,
CYCSP56, ENSG00000227873, CCDC122, CEP126, EEF1B2, FAM90A1, MAML2, ENSG00000226864, HNRNPA3P11, FLOT2, FLJ30679, LEMD2, MSTO1, KCNIP3, PDSS2, SF3B6, GFM1, DNAJB9, INTS7, SLC6A3, ENSG00000271443, ENSG00000266153, DNAAF6, HIC1, QPCT,
SDR16C5, CYP2AB1P, UCHL1-DT, RPS10P15, USP6NL-AS1, AP002008.1, ARHGEF40, ENSG00000236713, EWSR1, NXPE1, HDX, RPL21P33, ADAT1, KLHL21, ENSG00000279384, FOXN3-AS1, EXOC6, TH2LCRR, C1orf52, CTNNB1, ENSG00000271888, RXFP3, CEP162, FAM170A, GDPD1,
RALGPS2, MAP2K6, CAMP, STRC, FAM133EP, SCAANT1, AC118754.2, CEACAM3, ENSG00000279086, GOLT1A, ARL4A, PRKD3-DT, FOXD4, RN7SL43P, VWDE, FTCD, AC002553.1, AC007099.2, GSDMA, ITGAL, ENSG00000257622, POLR2J, ITGA6, SNX25P1, MYOM1,
PGAM5, ENSG00000239944, ENSG00000213783, ZNF229, ENSG00000245526, PILRA, AL133419.1, RN7SL738P, ENSG00000266989, LMBR1L, BCKDK, IVNS1ABP, PPP4R3B-DT, AHNAK2, MIR3651, EXOC1, CLEC4OP, ENSG00000260475, MRPL57P7, RPS3AP25, NTN5, MIR759, LBR, LOC388282, GGNBP2,
VCPIP1, PIAS4, CRTAM, PALB2, H2AC14, NEU2, DDX51, TTC6, BTBD8, AC011511.3, PRMT9, GCSIR, LINC02014, ENSG00000234678, AFTPH, FKBP9P1, CHUK, CDKN1A, UBN2, TAS1R1, NF2, DPY19L2P2, ENSG00000164616, ENSG00000252473, ENSG00000237637,
LINC02303, COG2, AC005632.3, AC073283.2, ATG5, LOC101927793, PTGES3, MIR6853, RNU6-125P, HSF4, PHF8, PRICKLE2-DT, HNRNPH1, TSPEAR, LOC284798, ATP1A1-AS1, AC008735.4, RELB, ENSG00000233590, LUC7L2, ENSG00000238262, RPL23AP36, AHSA1, SLC18A2, ENSG00000255299,
GNPDA2, DLGAP1-AS5, ENSG00000281311, SAMD9L, RAP1A, AC009107.1, DPP3, MIR4453HG, LINC02957, SCML4, R3HCC1L, ZG16B, AC006213.2, RP1, CYP2W1, IL4R, TIMM22, PRH1, ENSG00000226523, AL162742.1, TNFRSF1A, NKAP, ENSG00000254966, SDHAP2, AL596094.1,
IFT88, AL353803.5, H2AC15, AL139288.1, TRAM2, SLAIN2, PDE6B, AC022960.2, UBXN4, TWIST1, ENSG00000242960, ZNF577, SNORD101, ENSG00000270897, CFAP43, BLTP3A, KCNK3, OLA1, SLC44A2, VCP, AP003059.1, ENSG00000258445, ACBD3, PTPRR, MIER3,
HAUS2, ZNF561, ENSG00000278413, TMTC1, DAP-DT, ACVR2B, GADD45G, ENSG00000213150, CEP19, ZNF175, DDIT4-AS1, SNHG26, COBLL1, SELL, LCMT1, MIR3157, ENSG00000267312, USP44, SMC2, ENSG00000237074, ENSG00000258482, CYP20A1, HMGB1P49, ARHGAP40, MOB3C,
SF3B4, LEFTY1, PSPH

Factor: SNAI2 (snail family transcriptional repressor 2)
